Organism: Mus musculus
Source: CellMarker 2.0
Tissue: Ovary
Condition: normal

Marker genes (3):
- Tyrobp (TYRO protein tyrosine kinase binding protein): experiment (PMID 33754040)
- Plac8 (placenta-specific 8): experiment (PMID 33754040)
- Cd52 (CD52 antigen): experiment (PMID 33754040)

Cell type: Immune cell, Ovary
Cell Ontology: CL:0000738
Papers: Single-cell transcriptome landscape of ovarian cells during primordial follicle assembly in mice. PLoS biology 2020 (PMID 33351795) | Single-cell transcriptome dissection of the toxic impact of Di (16-ethylhexyl) phthalate on primordial follicle assembly. Theranostics 2021 (PMID 33754040)
